Organism: Macaca mulatta
Source: Gene Ontology annotations
Aspect: molecular function
Evidence codes: IBA biological aspect of ancestor; IEA electronic annotation

Genes annotated directly (1):
- TP53I3 (tumor protein p53 inducible protein 3): enables, IEA; IBA

Genes annotated directly: enables, IEA (5):
ADH4, CRYZ, ERICH3, VAT1, VAT1L

GO term: quinone reductase (NADPH) activity
Catalysis of the reaction: 2 a quinone + NADPH + H+ = 2 a 1,4-benzosemiquinone + NADP+.
Identifier: GO:0003960
Synonyms: NADPH:quinone reductase activity
Parent terms: is a NADPH dehydrogenase activity; is a oxidoreductase activity, acting on NAD(P)H, quinone or similar compound as acceptor
